# transmembrane receptor protein tyrosine phosphatase activity

Organism: Canis lupus familiaris
Source: Gene Ontology annotations
Aspect: molecular function
Evidence codes: IEA electronic annotation

Combining with a signal and transmitting the signal from one side of the membrane to the other to initiate a change in cell activity by catalysis of the reaction: protein tyrosine phosphate + H2O = protein tyrosine + phosphate.

Genes annotated directly (1):
- PTPRC (protein tyrosine phosphatase receptor type C): enables, IEA

Identifier: GO:0005001
Parent terms: is a protein tyrosine phosphatase activity; is a transmembrane receptor protein phosphatase activity
